funisitis
Homo sapiens, Harmonizome dataset GeneRIF Biological Term Annotations

A connective tissue disease that is an inflammation of the connective tissue of the umbilical cord. (Human Disease Ontology, DOID_0050698)

Set type: biological term
Association: gene-biological term associations from literature-supported statements describing functions of genes
Measurement: association by literature curation

Genes (7):
ANGPT1, CD200, COL18A1, CXCL8, IL10, MMP8, SULT2A1
